Abnormal circulating phytanic acid concentration
Homo sapiens, Human Phenotype Ontology gene annotations

Any deviation from the normal concentration of phytanic acid in the blood circulation.

Identifier: HP:0010965
Synonyms: Abnormal circulating phytanic acid level
Parent terms: is a Abnormal circulating long-chain fatty-acid concentration
Child terms with annotated genes: Elevated circulating phytanic acid concentration (16)

Genes with this phenotype in their diseases (1):
- PEX10 (peroxisomal biogenesis factor 10): Autosomal recessive ataxia due to PEX10 deficiency (ORPHA:247815, frequent)

Genes in whose patients this phenotype was looked for and not seen (1):
- DNM1L (dynamin 1L): encephalopathy, lethal, due to defective mitochondrial peroxisomal fission 1 (OMIM:614388, 0/2)

Further genes annotated to more specific terms (15):
AMACR, PEX1, PEX11B, PEX12, PEX13, PEX14, PEX16, PEX19, PEX2, PEX26, PEX3, PEX5, PEX6, PEX7, PHYH
